# Hemorrhagic proctocolitis

Organism: Homo sapiens
Source: Enrichr library Rare Diseases GeneRIF Gene Lists
Set type: genes associated with a disease
Resource: https://www.ncbi.nlm.nih.gov/gene/about-generif

Genes (103):
- ABCB1 (ATP binding cassette subfamily B member 1)
- AGER (advanced glycosylation end-product specific receptor)
- AKT1 (AKT serine/threonine kinase 1)
- ATG16L1 (autophagy related 16 like 1)
- BPI (bactericidal permeability increasing protein)
- CAT (catalase)
- CCL20 (C-C motif chemokine ligand 20)
- CCL25 (C-C motif chemokine ligand 25)
- CD24 (CD24 molecule)
- CD274 (CD274 molecule)
- CD4 (CD4 molecule)
- CDX2 (caudal type homeobox 2)
- CFB (complement factor B)
- CRP (C-reactive protein)
- CTLA4 (cytotoxic T-lymphocyte associated protein 4)
- CTNNB1 (catenin beta 1)
- CX3CR1 (C-X3-C motif chemokine receptor 1)
- CXCL5 (C-X-C motif chemokine ligand 5)
- CXCL8 (C-X-C motif chemokine ligand 8)
- DLG5 (discs large MAGUK scaffold protein 5)
- ESR1 (estrogen receptor 1)
- ESR2 (estrogen receptor 2)
- FCGR2A (Fc gamma receptor IIa)
- FOXP3 (forkhead box P3)
- FUT3 (fucosyltransferase 3 (Lewis blood group))
- GHRL (ghrelin and obestatin prepropeptide)
- GPX1 (glutathione peroxidase 1)
- GSDMB (gasdermin B)
- GSTT1 (glutathione S-transferase theta 1)
- HLA-B (major histocompatibility complex, class I, B)
- HLA-DRB1 (major histocompatibility complex, class II, DR beta 1)
- HSPA4 (heat shock protein family A (Hsp70) member 4)
- IL10 (interleukin 10)
- IL12B (interleukin 12B)
- IL13 (interleukin 13)
- IL17A (interleukin 17A)
- IL19 (interleukin 19)
- IL1B (interleukin 1 beta)
- IL1RN (interleukin 1 receptor antagonist)
- IL21 (interleukin 21)
- IL22 (interleukin 22)
- IL23R (interleukin 23 receptor)
- IL27 (interleukin 27)
- IL2RA (interleukin 2 receptor subunit alpha)
- IL33 (interleukin 33)
- IL34 (interleukin 34)
- IL36A (interleukin 36 alpha)
- IL4 (interleukin 4)
- IL6 (interleukin 6)
- IL9 (interleukin 9)
- IRGM (immunity related GTPase M)
- LACC1 (laccase domain multifunctional purine nucleosidase 1)
- LCN2 (lipocalin 2)
- LGALS1 (galectin 1)
- LGALS3 (galectin 3)
- LGALS4 (galectin 4)
- LTF (lactotransferrin)
- MIF (macrophage migration inhibitory factor)
- MIR122 (microRNA 122)
- MIR155 (microRNA 155)
- MIR193A (microRNA 193a)
- MIR200B (microRNA 200b)
- MIR214 (microRNA 214)
- MIR223 (microRNA 223)
- MMP9 (matrix metallopeptidase 9)
- MUC2 (mucin 2, oligomeric mucus/gel-forming)
- MUC4 (mucin 4, cell surface associated)
- MYO9B (myosin IXB)
- NFKB1 (nuclear factor kappa B subunit 1)
- NLRP3 (NLR family pyrin domain containing 3)
- NOD2 (nucleotide binding oligomerization domain containing 2)
- NR1I2 (nuclear receptor subfamily 1 group I member 2)
- NR4A1 (nuclear receptor subfamily 4 group A member 1)
- NUDT15 (nudix hydrolase 15)
- PAK1 (p21 (RAC1) activated kinase 1)
- PPARG (peroxisome proliferator activated receptor gamma)
- PTGER4 (prostaglandin E receptor 4)
- PTPN22 (protein tyrosine phosphatase non-receptor type 22)
- RAC1 (Rac family small GTPase 1)
- S100A8 (S100 calcium binding protein A8)
- S100A9 (S100 calcium binding protein A9)
- SELP (selectin P)
- SLC15A1 (solute carrier family 15 member 1)
- SLC26A3 (solute carrier family 26 member 3)
- SLC44A4 (solute carrier family 44 member 4)
- SLC6A4 (solute carrier family 6 member 4)
- SMAD7 (SMAD family member 7)
- SOCS1 (suppressor of cytokine signaling 1)
- STAT3 (signal transducer and activator of transcription 3)
- TCN2 (transcobalamin 2)
- TGFB1 (transforming growth factor beta 1)
- TLR2 (toll like receptor 2)
- TLR3 (toll like receptor 3)
- TLR4 (toll like receptor 4)
- TLR5 (toll like receptor 5)
- TNF (tumor necrosis factor)
- TNFSF12 (TNF superfamily member 12)
- TNFSF15 (TNF superfamily member 15)
- TP53 (tumor protein p53)
- TPMT (thiopurine S-methyltransferase)
- TSLP (thymic stromal lymphopoietin)
- VDR (vitamin D receptor)
- VEGFA (vascular endothelial growth factor A)
